microRNA set: positive regulation of transcription by RNA polymerase II (GO:0045944)
Species: Mus musculus
Database: miEAA, GO Annotations mature

microRNAs (1):
mmu-miR-744-5p
